Organism: Escherichia coli K-12
Source: Gene Ontology annotations
Aspect: cellular component
Evidence codes: IEA electronic annotation

Genes annotated directly (1):
- guaC: part of, IEA

GO term: GMP reductase complex
An oxidoreductase complex which is capable of GMP reductase activity. It catalyses the irreversible reaction: GMP + 2 H+ + NADPH => IMP + NADP+ + NH4.
Identifier: GO:1902560
Parent terms: is a oxidoreductase complex
